Organism: Homo sapiens
Source: DGIdb

Targets (5):
- ANXA1 (annexin A1): TEND
- AR (androgen receptor): DTC
- NFE2L2 (NFE2 like bZIP transcription factor 2): DTC
- NR3C1 (nuclear receptor subfamily 3 group C member 1): agonist; ChEMBL, GuideToPharmacology, TdgClinicalTrial
- PLA2G1B (phospholipase A2 group IB): TTD

Compound: DIFLORASONE DIACETATE
